# urofacial syndrome

Organism: Homo sapiens
Source: Alliance of Genome Resources disease annotations
Evidence codes: IAGP association of genotype and phenotype; IEA electronic annotation

A syndrome that is characterized by inverted facial expressions in association with a severe and early-onset form of dysfunctional urinary voiding.

Associated genes (2):
- HPSE2 (heparanase 2 (inactive)): implicated, IAGP | implicated via orthology, IEA based on Hpse2 (Mmu)
- LRIG2 (leucine rich repeats and immunoglobulin like domains 2): implicated, IAGP

Identifier: DOID:0050816
Synonyms: hydronephrosis-inverted smile; hydronephrosis with peculiar facial expression; Inverted smile and occult neuropathic bladder; inverted smile-neurogenic bladder; Ochoa syndrome; partial facial palsy with urinary abnormalities
Parent terms: is a autosomal recessive disease; is a urinary system disease; is a syndrome; is a Facies
